Organism: Caenorhabditis elegans
Source: GTRD 18.06 (part 2 of 2)
Method: at least one ChIP-seq meta-cluster of the factor in the promoter, -1000 to +100 bp from the transcription start site

Bound genes, continued:
H35N09.t1, H35N09.t2, H36N01.2, H36N01.3, H41C03.3, H43E16.1, hacd-1, hach-1, hadb-1, haf-3, haf-4, haf-7, haf-9, har-1, hars-1, hat-1, hcp-6, hel-1, hex-3, hgap-2, hgo-1, him-17, him-8, hint-3, his-24,
his-3, his-37, his-4, his-5, his-6, his-61, his-62, his-67, his-68, hizr-1, hlb-1, hlh-30, hmg-1.1, hmg-6, hmgs-1, hmit-1.1, hmit-1.3, hosl-1, hphd-1, hpk-1, hpo-13, hpo-15, hpo-18, hpo-19, hpo-29,
hpo-34, hpo-8, hpo-9, hpr-17, hpr-9, hprt-1, hrg-1, hrg-10, hrg-11.2, hrg-11.3, hrg-3, hrg-4, hrg-6, hrg-7, hrg-9, hrpa-1, hrpf-2, hrpk-1, hrpr-1, hrpu-1, hrpu-2, hsp-1, hsp-110, hsp-16.20, hsp-3,
hsp-4, hsp-60, hsp-90, hsr-9, hst-2, hst-6, htz-1, hum-8, hxk-2, hxk-3, hyl-1, hyl-2, hyls-1, icap-1, icd-1, icl-1, idh-2, idhg-1, idhg-2, ifas-3, ifbp-1, ifc-1, ifc-2, ifd-1, ifd-2,
ife-2, ifet-1, iff-2, ifo-1, ifp-1, ikke-1, ile-2, ilys-5, ima-1, ima-2, imb-1, imb-3, immt-1, imp-2, imph-1, inpp-5K, ins-35, ins-39, ins-7, intk-1, ints-1, ints-4, inx-15, inx-16, ipla-1,
ipla-2, ipla-3, ipla-7, irg-3, irg-4, irg-7, irg-8, irld-46, irx-1, iscu-1, islo-1, isp-1, jhdm-1, jmjc-1, jmjd-1.2, jmjd-4, jtr-1, K01A2.4, K01D12.18, K01G5.10, K01G5.11, K02A11.7, K02A4.4, K02A4.9, K02A4.t1,
K02A4.t2, K02A6.3, K02B9.7, K02C4.2, K02C4.5, K02C4.7, K02C4.8, K02D7.8, K02D7.t1, K02E7.6, K02F2.11, K02F3.15, K02F3.2, K02H8.6, K03B8.15, K03B8.t1, K03C7.14, K03H1.19, K03H9.8, K04A8.1, K04A8.t3, K04B12.2, K04B12.8, K04C1.2, K04F10.1,
K04F10.3, K04F10.7, K04G7.1, K05B2.9, K05C4.2, K05C4.7, K05F1.6, K05F6.10, K06A4.13, K06A4.7, K06A4.t1, K06A5.10, K06G5.10, K06G5.5, K06G5.8, K07A1.19, K07A1.t1, K07A9.5, K07B1.4, K07C10.2, K07C10.5, K07C10.6, K07C10.t1, K07C5.11, K07C5.13,
K07C5.3, K07D4.1, K07D4.2, K07E3.1, K07E3.4, K07F5.12, K07G5.5, K08B12.12, K08B12.6, K08B12.7, K08B12.8, K08B5.2, K08B5.t1, K08D10.14, K08D12.3, K08D8.3, K08D8.4, K08D8.5, K08D8.6, K08D8.7, K08E7.11, K08E7.12, K08E7.t1, K08F11.7, K08F4.14,
K08F4.3, K08H2.10, K09A11.t1, K09C4.1, K09C4.10, K09C8.11, K09C8.7, K09C8.t1, K09D9.1, K09E2.3, K09E9.1, K09E9.12, K09F5.9, K09F6.7, K09G1.1, K10B3.5, K10C3.10, K10D11.2, K10D11.3, K10D11.5, K10D2.5, K10D6.15, K10G6.5, K10H10.11, K10H10.13,
K11C4.12, K11C4.6, K11D2.4, K11D2.6, K11D9.10, K11D9.3, K11D9.8, K11E4.t2, K11E4.t3, K11G12.6, K11H12.12, K11H12.13, K11H12.3, K11H12.8, K11H12.t1, K12B6.9, K12C11.3, K12C11.6, K12D12.5, K12G11.12, K12G11.8, K12H4.5, K12H4.7, kars-1, kat-1,
kbp-4, kbp-5, kbrl-1, kcc-1, kgb-1, kgb-2, kin-29, klo-1, klp-11, klp-13, klp-18, knl-1, knl-3, kola-1, kola-2, kola-4, kola-5, kreg-1, kri-1, krr-1, kynu-1, lact-1, lact-4, lact-6, lact-9,
lap-2, larp-1, larp-5, lbp-3, lbp-4, lbp-7, ldb-1, lea-1, lec-1, lec-10, lec-11, lec-6, lec-9, lelo-4, lem-2, lem-3, lem-4, let-19, let-23, let-383, let-413, let-502, let-504, let-522, let-630,
let-721, let-805, lev-9, lfe-2, lgg-1, lgg-2, lgmn-1, lhgd-1, lias-1, lido-7, lig-4, lin-13, lin-15B, lin-17, lin-2, lin-23, lin-24, lin-28, lin-35, lin-36, lin-40, lin-46, lin-49, lin-53, lin-54,
lin-59, lin-66, lin-7, lin-9, linc-100, linc-103, linc-107, linc-108, linc-118, linc-123, linc-125, linc-135, linc-138, linc-143, linc-150, linc-167, linc-2, linc-22, linc-27, linc-34, linc-38, linc-43, linc-44, linc-53, linc-60,
linc-69, linc-78, linc-8, linc-81, linc-82, linc-84, linc-92, linc-97, lip-1, lipl-1, lipl-5, lips-5, lis-1, lit-1, LLC1.120, lmp-1, lmp-2, lmtr-3, lon-2, lpd-9, lro-1, lron-10, lron-7, lrpr-1, lst-5,
lst-6, lsy-12, lsy-2, lsy-22, ltah-1.1, ltah-1.2, ltd-1, lys-1, lys-4, lys-7, M01B12.4, M01E5.3, M01E5.t1, M01F1.4, M01G12.8, M01G12.9, M01H9.3, M01H9.4, M01H9.9, M02B7.2, M02F4.1, M02F4.t1, M02F4.t2, M02H5.8, M03A1.11,
M03A1.12, M03A1.t1, M03A1.t2, M03A8.3, M03C11.3, M04C3.1, M04C3.2, M04C3.5, M04D5.3, M05B5.7, M05B5.9, M106.6, M117.12, M163.12, M163.13, M163.15, M163.19, M176.4, M176.9, M28.10, M28.8, M6.10, M79.10, M79.11, M88.10,
maa-1, mab-10, mab-3, madf-11, madf-6, magi-1, magu-2, mai-1, mak-2, malt-1, mans-1, mans-2, mans-3, maoc-1, maph-1.1, math-10, math-15, math-18, math-20, math-21, math-22, math-24, math-27, math-33, math-34,
math-35, math-37, math-38, math-4, math-40, math-41, math-45, mbk-1, mbk-2, mboa-2, mboa-3, mboa-6, mboa-7, mbug-1, mca-3, mccc-1, mce-1, mcm-10, mcm-3AP, mcm-4, mcm-7, mcrs-1, mct-3, mdt-18, mdt-19,
mdt-6, mdt-9, mec-10, mec-17, mef-2, meic-1, mekk-3, mel-32, melo-1, memb-1, men-1, met-1, mev-1, mex-1, mfsd-13.1, mfsd-8.1, mfsd-8.2, mfsd-8.3, mgrn-1, mics-1, micu-3, mif-3, mig-1, mig-10, mig-13,
mig-22, mig-38, mig-5, miga-1, mir-2216, mir-229, mir-239.1, mir-239.2, mir-243, mir-248, mir-253, mir-270, mir-353, mir-354, mir-356.2, mir-392, mir-4920, mir-4929, mir-4934, mir-4936, mir-53, mir-54, mir-55, mir-5549, mir-5550,
mir-5551, mir-5553, mir-5592.1, mir-5595, mir-56, mir-58.1, mir-61, mir-63, mir-64, mir-65, mir-70, mir-75, mir-77, mir-80, mir-8186.2, mir-8192, mir-8207, mir-83, misc-1, miz-1, mlcd-1, mlk-1, mma-1, mmad-1, mml-1,
mob-2, mocs-1, moe-3, mog-1, mog-4, mogs-1, mom-1, mop-25.1, mpc-1, mpdu-1, mpk-2, mppb-1, mpst-3, mpz-3, mrg-1, mrp-3, mrp-5, mrpl-12, mrpl-15, mrpl-23, mrpl-28, mrpl-35, mrpl-44, mrpl-49, mrpl-55,
mrpr-1, mrps-21, mrps-28, mrps-31, mrps-7, mrt-2, msra-1, mstr-2, mtcu-2, mth-2, mtl-1, mtl-2, mtm-3, mtm-5, mtr-4, mtss-1, mut-15, mut-16, mxl-3, myrf-1, nas-10, nas-29, nas-39, nasp-2, nath-10,
nceh-1, nck-1, ncl-1, ncr-1, ncs-5, ncx-6, ncx-7, ndab-2, ndk-1, ndua-1, ndua-13, ndua-2, ndua-8, ndub-7, ndub-8, nduc-2, nduf-11, nduf-2.2, nduf-9, nep-17, nep-22, nep-8, nex-1, nex-2, nfm-1,
nfx-1, nfya-1, nhl-2, nhr-104, nhr-107, nhr-108, nhr-109, nhr-11, nhr-114, nhr-116, nhr-119, nhr-121, nhr-13, nhr-130, nhr-131, nhr-132, nhr-133, nhr-134, nhr-137, nhr-142, nhr-143, nhr-16, nhr-168, nhr-176, nhr-177,
nhr-178, nhr-193, nhr-201, nhr-202, nhr-203, nhr-207, nhr-22, nhr-226, nhr-232, nhr-247, nhr-255, nhr-256, nhr-273, nhr-291, nhr-3, nhr-31, nhr-35, nhr-46, nhr-47, nhr-48, nhr-49, nhr-50, nhr-55, nhr-56, nhr-57,
nhr-58, nhr-64, nhr-65, nhr-66, nhr-68, nhr-69, nhr-71, nhr-79, nhr-8, nhr-80, nhr-84, nhr-86, nhr-88, nhr-97, nhr-99, nhx-2, nhx-5, nhx-6, nid-1, nifk-1, nipa-1, nipi-3, nkat-3, nlp-40, nlt-1,
nmad-1, nmat-2, nmgp-1, nmrk-1, nmt-1, nob-1, nol-10, nol-56, nol-58, nos-3, nosr-1, npa-1, npp-14, npp-3, npp-6, npp-8, npr-30, nra-2, nrde-2, nrf-6, nspa-9, nspc-17, nspd-7, nspg-14, nspg-6,
nspg-9, nsph-1.2, nstp-6, ntfc-1, ntl-11, nucb-1, num-1, nuo-1, nuo-2, nurf-1, nxf-1, oac-18, oac-20, oac-3, oac-32, oac-33, oac-49, oac-5, oac-50, oac-53, oac-54, oac-6, oatr-1, ocr-3, oct-2,
odd-1, oga-1, osgn-1, osta-3, otpl-3, paa-1, pab-2, pabp-2, pafo-1, pak-2, pals-14, pals-19, pals-2, pals-20, pals-24, pals-31, pals-6, paml-2, paqr-1, par-2, par-5, pas-4, patr-1, pbrm-1, pbs-1,
pcaf-1, pcca-1, pccb-1, pcf-11, pcn-1, pcp-1, pcp-2, pcp-3, pcp-4, pcrg-1, pcs-1, pcyt-1, PDB1.1, pde-12, pdhk-2, pdi-1, pdi-2, pdi-3, pdi-6, pdp-1, pdtf-1, peb-1, pek-1, pept-1, pes-4,
pfas-1, pfd-1, pfkb-1.1, pfs-2, pgm-1, pgm-2, pgm-3, pgp-1, pgp-12, pgp-2, pgp-3, pgp-6, pgp-9, pgph-3, pha-2, pha-4, phaf-1, phb-2, phdh-1, phip-1, phm-2, pho-14, pho-9, pifk-1B, piit-1,
pin-2, pinn-1, pir-2, pitr-1, pkc-1, pkc-2, pkc-3, pkhm-2, plc-2, plin-1, plp-2, plpp-1.2, plpp-1.3, plrg-1, pmk-2, pmk-3, pmp-1, pmp-4, pmp-5, pms-2, pmt-1, pnk-1, pod-2, pola-1, polh-1,
ppcd-1, pph-4.1, ppm-1.G, ppm-2, pptr-1, ppw-1, pqbp-1.2, pqe-1, pqn-16, pqn-20, pqn-21, pqn-42, pqn-51, pqn-52, pqn-54, pqn-59, pqn-70, pqn-87, pqn-89, pqn-92, praf-3, prel-3, pri-2, prk-1, prk-2,
prmt-6, pro-1, prp-18, prp-19, prp-40, prp-8, prpf-4, prps-1, prx-11, prx-12, prx-13, prx-3, prx-5, prx-6, pry-1, psa-3, psf-1, ptc-1, ptp-4A2, ptr-21, ptr-24, ptrn-1, pud-3, puf-9, pvf-1,
pxmp-4, pycr-1, pygl-1, pygo-1, pyk-2, pyp-1, R01B10.7, R01H5.2, R01H5.t1, R02D5.21, R02D5.22, R02D5.23, R02D5.3, R02E12.9, R03E9.6, R03E9.7, R03G5.6, R03G8.4, R04A9.t1, R04B5.5, R04D3.13, R04D3.t2, R04D3.t3, R04E5.9, R04E5.t3,
R04F11.2, R04F11.5, R05D7.9, R05F9.14, R05G6.10, R05G6.5, R06C1.4, R07A4.3, R07A4.5, R07B1.18, R07B1.5, R07B7.8, R07C12.1, R07C12.2, R07C3.16, R07E3.1, R07E3.4, R07E4.1, R07E4.3, R07E4.5, R07E5.16, R07E5.7, R07G3.12, R07G3.16, R08B4.10,
R08C7.12, R08D7.8, R08F11.1, R09F10.1, R09F10.16, R09H10.5, R106.6, R106.8, R10D12.13, R10E11.10, R10E11.5, R10E4.1, R10E8.1, R10E8.3, R10E8.4, R10E8.6, R10E8.7, R10E8.8, R10E9.3, R10H10.3, R11.t1, R11.t2, R11.t3, R11E3.1, R12B2.10,
R12B2.6, R12B2.7, R12B2.9, R12C12.13, R12C12.6, R12E2.13, R12G8.3, R12G8.4, R13.6, R13A1.13, R13A1.14, R13A5.7, R13D7.5, R13G10.5, R13H4.13, R13H4.5, R13H4.6, R13H8.4, R148.3, R151.11, R151.12, R160.11, R173.10, R173.9, R186.3,
R186.8, R193.2, R31.2, R31.7, R52.11, R53.11, R53.4, R53.9, rab-1, rab-10, rab-11.1, rab-18, rab-5, rab-7, rabn-5, rad-23, rad-50, rad-51, rad-54.L2, rae-1, ragc-1, ran-1, ran-2, ran-5, ras-1,
ras-2, rbbp-5, rbc-2, rbd-1, rbg-1, rbg-3, rbm-25, rbm-26, rbm-3.1, rbm-3.2, rbm-39, rbr-2, rcat-1, rcd-1, rcs-1, rde-3, rfc-4, rfip-2, rfp-1, rft-2, rga-1, rga-4, rga-8, rheb-1, rhgf-3,
rhy-1, rib-1, rib-2, rict-1, rme-1, rme-4, rml-1, rml-4, rncs-1, rnf-1, rnf-121, rnf-145, rnh-2, rnt-1, rom-1, rom-4, rotr-1, rpa-2, rpac-19, rpb-11, rpb-3, rpia-1, rpl-10a, rpl-11.2, rpl-12,
rpl-14, rpl-15, rpl-18A, rpl-19, rpl-21, rpl-23, rpl-23A.2, rpl-24, rpl-28, rpl-29, rpl-3, rpl-32, rpl-35, rpl-36, rpl-36A, rpl-37A, rpl-38, rpl-39, rpl-4, rpl-41.2, rpl-5, rpl-6, rpl-7, rpl-7A, rplp-2.1,
rpn-11, rpn-12, rpn-2, rpn-3, rpn-7, rpn-9, rpr-1, rps-10, rps-11, rps-12, rps-13, rps-14, rps-15, rps-15A, rps-18, rps-19, rps-20, rps-21, rps-23, rps-24, rps-25, rps-27A, rps-28, rps-29, rps-3,
rps-3A, rps-4, rpsa-1, rpt-2, rsd-3, rsl-24D1, rsp-1, rsp-2, rsp-5, rsp-6, rsr-1, rsu-1, rte-1, rtfo-1, ruvb-1, ruvb-2, saeg-1, saeg-2, sar-1, sas-4, sas-5, sax-1, sax-2, sbp-1, scav-1,
scav-4, scav-5, scav-6, scc-2, scd-1, scl-2, scl-20, scl-23, sco-1, scpl-3, scpr-1, scyl-1, sdc-1, sdc-2, sdha-1, sdpn-1, sdz-11, sdz-6, sec-15, sec-16A.2, sec-3, sec-61.A, sec-61.B, sec-61.G, seip-1,
sek-3, sek-4, sek-6, sel-10, semo-1, serp-1.1, serp-1.2, set-16, set-2, set-21, set-26, set-4, sft-4, sftb-1, sfxn-1.5, sgca-1, sgk-1, shc-1, shpk-1, sid-1, sid-2, sid-3, simr-1, sir-2.1, sir-2.2,
ska-1, ska-3, skr-11, skr-19, skr-3, slc-17.6, slc-25A18.1, slc-25A37, slc-25A42, slc-25A51, slc-36.2, slc-36.3, slc-46A, slc-9B.2, slcf-1, slcr-46.1, sld-2, slfl-5, slrp-1, sls-2.1, sls-2.16, sls-2.17, sls-2.18, sls-2.2, sls-2.4,
sls-2.5, sls-2.6, sls-2.7, sls-2.8, sls-2.9, sluh-7, sma-1, sma-10, sma-2, sma-3, sma-5, sma-6, sma-9, smd-1, smf-1, smg-5, smu-1, smu-2, sna-3, snpc-3.4, snr-1, snr-3, snr-4, snr-5, snrp-40.1,
snt-2, snx-1, snx-13, snx-6, sop-2, sor-3, spas-1, spat-1, spat-2, spat-3, spc-1, spcs-2, spcs-3, spd-1, spd-5, spds-1, spe-39, spe-46, spe-48, spgt-1, sph-1, spig-18, spk-1, spl-1, spn-4,
spp-1, spp-14, spp-16, spp-18, spp-25, spp-26, spp-3, spp-31, spp-8, spr-2, sprr-2, spt-16, sptf-2, sptl-1, sptl-2, sptl-3, sqd-1, sqst-3, sqst-5, sqv-3, sre-23, sre-44, sre-48, srg-19, srg-20,
srh-16, srh-166, srh-2, srh-237, srh-35, srh-89, sri-38, sri-39, sri-5, srj-29, srj-49, srlf-7, srp-7, srpa-68, srpr-1.1, srpr-1.2, srpr-2.2, srr-2, srr-4, srr-6, srrt-1, sru-40, srv-1, srw-70, srw-75,
srw-86, srz-56, srz-62, srz-97, ssb-1, stc-1, stdh-1, sti-1, str-117, str-39, str-7, suca-1, sucl-1, suco-1, sulp-7, sulp-8, sup-35, sup-37, sup-5, sup-6, supr-1, sur-5, sur-7, svct-1, svh-5,
swp-1, swsn-3, swt-4, syf-2, sym-2, sym-3, sym-4, sys-1, syx-2, syx-5, szy-20, T01B4.7, T01B4.t1, T01B7.5, T01D3.6, T01G1.t2, T01H3.7, T02B11.8, T02C5.1, T02D1.8, T02E1.9, T03F6.3, T03F7.14, T03F7.7, T03F7.8,
T03G6.t1, T04A8.17, T04A8.8, T04B8.5, T04C10.7, T04C10.8, T04C10.9, T04C12.14, T04C12.15, T04C12.16, T04C12.19, T04C12.24, T04C12.8, T04F3.11, T04F3.6, T04F8.2, T04F8.7, T05A12.7, T05A6.13, T05A6.14, T05A6.15, T05A6.16, T05A6.19, T05B11.10, T05B11.5,
T05C3.6, T05E12.6, T05E7.1, T05F1.11, T05H4.16, T06C12.16, T06D8.11, T06D8.12, T06D8.17, T06D8.9, T06E8.6, T06H11.17, T06H11.18, T06H11.t2, T07A9.12, T07D3.12, T07D3.2, T07D3.4, T07D3.5, T07D3.9, T07E3.3, T07E3.4, T07F10.3, T07F12.6, T07H6.t2,
T08A9.15, T08A9.t1, T08B1.1, T08B2.13, T08B2.t1, T08G11.9, T08G5.1, T08G5.11, T09A12.6, T09A5.17, T09A5.20, T09B4.21, T09B4.4, T09B4.t1, T09B4.t2, T09E11.11, T09F3.6, T10B10.14, T10B10.t1, T10B10.t2, T10B5.13, T10B5.3, T10B5.4, T10B5.7, T10B9.11,
T10B9.12, T10C6.15, T10C6.6, T11F9.24, T11F9.25, T11G6.2, T12B5.9, T12D8.5, T12G3.2, T12G3.9, T13A10.1, T13C5.6, T13F2.2, T13H2.7, T13H5.1, T14B4.12, T14B4.3, T14F9.13, T14F9.16, T14F9.19, T14F9.2, T14F9.20, T14F9.t1, T14G11.1, T14G8.3,
T15B12.t1, T15B7.10, T16G1.18, T16G1.4, T16G1.6, T16G1.7, T16G1.9, T16G12.1, T18D3.1, T18D3.14, T18D3.9, T18D3.t1, T18H9.9, T19A5.13, T19A5.8, T19A6.1, T19B10.17, T19B4.5, T19B4.8, T19B4.9, T19C3.11, T19C3.4, T19C4.11, T19C4.16, T19C9.8,
T19D12.1, T19D12.2, T19D12.4, T19D2.10, T19D2.11, T19D2.5, T19D7.11, T19D7.6, T19E7.25, T19F4.8, T19H12.2, T19H5.4, T20B12.12, T20D4.13, T20F10.2, T20F7.3, T20G5.15, T21B4.18, T21B4.19, T21B4.20, T21B4.t1, T21B6.6, T21C12.9, T21D12.7, T21G5.10,
T21H3.1, T21H8.8, T22A3.11, T22A3.t1, T23B12.6, T23E1.7, T23F11.10, T23F6.3, T24A11.10, T24A11.11, T24A11.5, T24A11.6, T24A11.7, T24A11.8, T24A6.20, T24B8.12, T24B8.22, T24B8.7, T24C12.3, T24C2.5, T24D5.4, T24D8.11, T24D8.16, T24E12.13, T24H10.1,
T24H10.11, T24H7.6, T25B2.2, T25C12.10, T25C12.9, T25G12.1, T25G12.15, T25G12.6, T26A5.10, T26A8.6, T26C12.1, T26F2.2, T26G10.1, T26H2.15, T26H5.10, T26H5.11, T26H5.14, T26H5.4, T26H5.9, T27A3.12, T27A3.8, T27A3.9, T27A8.8, T27D12.10, T27E9.2,
T27F7.8, T28B11.12, T28B11.13, T28B11.5, T28B4.14, T28B4.t1, T28B8.1, T28C12.t1, T28C6.8, T28D6.10, T28D6.13, T28D6.15, T28F2.1, T28F2.2, T28F2.t1, T28F4.1, T28F4.4, T28H10.2, taap-1, taf-10, taf-12, taf-3, taf-4, taf-5, tag-124,
tag-294, tag-30, tag-321, tag-325, tag-340, tag-343, tag-353, tag-52, tag-65, tag-96, tald-1, tap-1, tasp-1, tat-4, tatn-1, tax-6, tba-2, tba-7, tbb-1, tbc-1, tbc-11, tbc-14, tbc-6, tbg-1, tbx-2,
tceb-3, tcer-1, tctn-1, teg-1, tent-5, thk-1, thn-1, thoc-5, thoc-7, thum-1, tiar-1, tiar-2, tif-1A, tig-3, tim-1, timm-23, tin-9.2, tir-1, tkt-1, tmem-135, tmem-184, toe-2, tofu-1, tom-1, tomm-20,
top-2, tos-1, tpp-2, tps-1, tra-1, trak-1, trap-1, trap-2, trap-3, tre-1, trhr-1, trm-2A, trpl-5, trpp-10, trr-1, trx-3, try-10, tsp-10, tsp-2, tsp-9, tsr-2, ttc-36, ttc-7, ttll-15, ttll-9,
ttm-1, ttm-5, ttr-23, ttr-36, ttr-37, ttr-44, ttr-45, ttr-46, ttr-47, ttr-48, ttr-49, tts-1, ttx-7, tub-2, tufm-1, tut-2, twk-10, twk-23, twk-26, twk-33, twk-46, twk-5, txbp-3, txt-4, uba-5,
ubc-12, ubc-3, ubc-6, ubc-9, ubq-2, ubql-1, ubr-4, ubxn-2, ubxn-3, ubxn-6, ucr-2.1, ucr-2.2, uda-1, ufbp-1, ufd-3, uggt-1, uggt-2, ugt-1, ugt-12, ugt-16, ugt-17, ugt-19, ugt-20, ugt-21, ugt-22,
ugt-23, ugt-26, ugt-28, ugt-33, ugt-34, ugt-39, ugt-4, ugt-40, ugt-44, ugt-46, ugt-48, ugt-49, ugt-5, ugt-50, ugt-51, ugt-53, ugt-54, ugt-58, ugt-62, ugt-64, ugt-7, ugtp-1, uig-1, umps-1, unc-108,
unc-112, unc-115, unc-130, unc-14, unc-16, unc-23, unc-32, unc-43, unc-70, unc-84, uncp-18, unk-1, upb-1, uri-1, usp-14, usp-39, usp-4, usp-48, vab-10, vab-19, vdac-1, vem-1, VF15C11L.1, vgln-1, vha-1,
vha-10, vha-12, vha-13, vha-15, vha-16, vha-19, vha-3, vha-6, vha-8, vha-9, vig-1, viro-2, vnut-1, vpat-1, vpr-1, vps-13A, vps-2, vps-25, vps-32.1, vps-37, vps-51, vps-60, vps-72, vrp-1, vtip-1,
vwa-8, W01A11.1, W01A8.2, W01A8.8, W01C8.13, W01C8.5, W01C9.6, W01D2.3, W01D2.7, W01D2.9, W01G7.4, W01H2.11, W02A2.9, W02B12.1, W02C12.4, W02D7.8, W02D9.2, W02F12.4, W02G9.4, W02H3.1, W02H3.t1, W02H5.11, W02H5.17, W02H5.2, W03A5.2,
W03C9.11, W03C9.5, W03C9.9, W03C9.t1, W03D8.2, W03D8.8, W03F8.4, W03F9.4, W03G1.2, W03G11.t1, W03H9.2, W04A4.7, W04B5.3, W04B5.5, W04C9.2, W04C9.4, W04C9.6, W04D12.2, W04D2.13, W04D2.14, W04D2.4, W04D2.7, W04G3.11, W04G3.13, W05B2.8,
W05B5.1, W06A7.6, W06B11.7, W06B11.9, W06D4.3, W06G6.16, W07A12.8, W07E11.1, W07E11.7, W07G1.25, W07G1.9, W07G4.11, W07G4.5, W08E12.7, W08G11.6, W09C2.10, W09C5.15, W09C5.9, W09D6.10, W09D6.5, W09D6.t1, W09D6.t2, W09G10.t2, W09G10.t3, W09G12.7,
W09G3.6, W10C8.12, W10C8.13, W10C8.16, W10C8.9, W10G11.19, W10G11.t1, W10G11.t2, wapl-1, WBGene00007069, WBGene00016275, WBGene00019359, WBGene00021803, WBGene00195249, wbp-4, wdr-23, wdr-46, wdr-62, wee-1.3, wht-1, wht-2, wht-3, wht-7, wip-1, wrm-1,
wrt-10, wrt-3, wshc-2, wts-1, wve-1, wwp-1, xbp-1, xbx-6, xbx-9, xnd-1, xrep-4, Y102A11A.1, Y102A11A.14, Y102A11A.16, Y102A11A.3, Y102A11A.9, Y105C5A.1268, Y105C5A.1272, Y105C5A.1278, Y105C5A.13, Y105C5A.15, Y105C5A.24, Y105C5A.30, Y105C5B.15, Y105C5B.9,
Y105C5B.t2, Y105C5B.t3, Y105E8B.15, Y106G6C.1, Y106G6E.7, Y106G6H.1, Y106G6H.16, Y111B2A.12, Y111B2A.32, Y111B2A.33, Y111B2A.34, Y113G7A.13, Y113G7B.12, Y113G7B.26, Y116A8C.9, Y116F11A.8, Y116F11A.9, Y116F11A.t1, Y116F11B.6, Y119C1B.10, Y119C1B.13, Y119D3B.21, Y14H12A.2, Y14H12A.4, Y17D7B.10,
Y17D7B.7, Y17D7C.3, Y17G7B.8, Y17G9B.5, Y18D10A.3, Y18D10A.4, Y18H1A.11, Y20C6A.1, Y22D7AL.10, Y22F5A.9, Y23H5B.10, Y23H5B.7, Y24D9A.10, Y24D9A.9, Y24F12A.1, Y25C1A.8, Y25C1A.t1, Y25C1A.t2, Y26G10.t2, Y26G10.t3, Y2H9A.4, Y32B12B.4, Y32B12C.1, Y32H12A.8, Y34B4A.13,
Y34B4A.15, Y34B4A.7, Y34D9A.3, Y34D9A.8, Y36E3A.2, Y37A1B.334, Y37A1B.t1, Y37D8A.4, Y37E11B.10, Y37E3.20, Y37E3.29, Y37H2B.1, Y37H9A.5, Y38A10A.10, Y38A10A.8, Y38C1AA.1, Y38F2AL.10, Y38F2AL.12, Y38F2AL.8, Y38F2AR.12, Y38F2AR.14, Y38F2AR.16, Y38H6C.24, Y38H6C.8, Y39A1A.21,
Y39A1A.22, Y39A1A.28, Y39A1A.29, Y39A1A.t1, Y39A3CL.7, Y39B6A.1, Y39B6A.21, Y39B6A.41, Y39B6A.43, Y39B6A.5, Y39B6A.70, Y39B6A.71, Y39B6A.t9, Y39D8B.5, Y39E4B.6, Y39G10AR.11, Y39G10AR.24, Y39G10AR.26, Y39G8B.1, Y39G8B.10, Y39G8B.12, Y39G8B.2, Y39G8B.9, Y40C5A.20, Y40C5A.21,
Y40C7B.4, Y40H7A.10, Y41C4A.12, Y41C4A.25, Y41D4A.4, Y41D4A.6, Y41D4B.17, Y41D4B.4, Y41E3.1, Y41E3.459, Y42A5A.1, Y42A5A.11, Y42H9AR.1, Y42H9AR.4, Y42H9B.7, Y43C5A.2, Y43D4A.5, Y43D4A.t1, Y43D4A.t2, Y43F8B.12, Y43F8B.2, Y43F8B.23, Y43F8C.13, Y43F8C.22, Y43F8C.3,
Y44A6C.4, Y44A6D.3, Y45G12B.2, Y45G12C.1, Y45G5AM.11, Y46E12BR.2, Y46G5A.36, Y47D3A.1, Y47D3A.14, Y47G6A.22, Y47G6A.5, Y47H9C.14, Y48A6B.3, Y48A6C.4, Y48B6A.18, Y48B6A.21, Y48B6A.23, Y48G8AL.13, Y49A3A.3, Y49F6B.8, Y50D4C.5, Y51A2D.13, Y51F10.7, Y51H4A.25, Y51H4A.939,
Y51H4A.t4, Y51H7C.7, Y53C10A.20, Y53C12B.1, Y53F4B.39, Y53F4B.47, Y53F4B.48, Y53G8AL.3, Y53G8AM.8, Y54E10A.26, Y54E10A.29, Y54F10AM.6, Y54F10AM.8, Y54G11A.17, Y54G11A.2, Y54G11A.7, Y54G2A.28, Y54G2A.45, Y54G2A.52, Y54G2A.70, Y54G2A.t3, Y55F3AR.2, Y55F3BR.11, Y55F3BR.17, Y55F3BR.9,
Y56A3A.33, Y56A3A.37, Y56A3A.38, Y56A3A.6, Y57A10A.14, Y57A10A.38, Y57E12AL.1, Y57E12AL.6, Y57E12B.11, Y57G11C.1131, Y57G11C.1146, Y57G11C.3, Y57G11C.t1, Y57G7A.1, Y58A7A.11, Y58A7A.3, Y59A8B.24, Y59E1B.5, Y59E1B.t2, Y60A3A.21, Y60A3A.24, Y60A3A.25, Y62E10A.13, Y62E10A.20, Y62F5A.12,
Y62H9A.15, Y65A5A.26, Y65A5A.t4, Y65B4BR.10, Y66A7A.7, Y66D12A.24, Y66H1A.5, Y67A10A.14, Y67D8A.6, Y67D8A.7, Y68A4B.3, Y69A2AR.28, Y69H2.9, Y6G8.2, Y6G8.6, Y6G8.9, Y70C5A.3, Y70C5A.5, Y71D11A.7, Y71F9AL.19, Y71F9AL.21, Y71F9AL.9, Y71F9AM.7, Y71F9B.9, Y71G12B.35,
Y71H2AM.12, Y71H2AM.20, Y71H2B.8, Y73B3A.23, Y73B6BL.282, Y73B6BL.284, Y73B6BL.29, Y73B6BL.31, Y73C8B.2, Y73C8B.3, Y73C8B.9, Y73E7A.3, Y75B12B.11, Y75B12B.12, Y75B12B.16, Y75B8A.23, Y75B8A.28, Y75B8A.31, Y75B8A.41, Y77E11A.18, Y77E11A.7, Y7A5A.1, Y7A5A.6, Y7A9C.1, Y7A9D.62,
Y7A9D.63, Y7A9D.65, Y7A9D.t2, Y82E9BL.12, Y82E9BL.19, Y82E9BR.14, Y82E9BR.27, Y82E9BR.3, Y82E9BR.30, Y82E9BR.5, Y82E9BR.t1, Y87G2A.1, Y87G2A.18, Y87G2A.2, Y97E10AR.1, zak-1, ZC13.1, ZC190.13, ZC196.4, ZC204.14, ZC239.13, ZC239.14, ZC239.15, ZC239.16, ZC250.4,
ZC250.9, ZC308.5, ZC308.6, ZC328.3, ZC373.5, ZC395.12, ZC395.5, ZC412.12, ZC412.5, ZC412.t1, ZC434.9, ZC449.10, ZC449.7, ZC449.t1, ZC455.14, ZC455.t1, ZC47.8, ZC504.13, ZC504.7, ZC504.9, ZC506.1, ZC64.17, ZC64.8, zfp-1, zfp-3,
zig-9, zip-1, zip-10, zip-11, zip-2, zip-3, zip-4, zip-5, zip-6, zip-9, zipt-2.3, zipt-2.4, zipt-9, ZK1037.6, ZK1055.5, ZK1067.10, ZK1067.t1, ZK1098.13, ZK112.4, ZK1127.5, ZK1240.2, ZK1240.5, ZK1240.6, ZK1240.9, ZK1251.14,
ZK1251.3, ZK1290.13, ZK1290.14, ZK1290.22, ZK1290.5, ZK1307.1, ZK1320.3, ZK1321.4, ZK177.3, ZK185.3, ZK20.8, ZK20.9, ZK228.3, ZK228.t1, ZK250.13, ZK265.10, ZK265.11, ZK285.2, ZK287.7, ZK287.9, ZK377.13, ZK40.7, ZK418.7, ZK484.10, ZK484.11,
ZK484.9, ZK507.t1, ZK546.18, ZK546.20, ZK563.8, ZK563.t1, ZK593.13, ZK593.14, ZK596.2, ZK622.4, ZK622.8, ZK622.t1, ZK637.14, ZK643.9, ZK666.11, ZK673.1, ZK673.2, ZK678.11, ZK678.t1, ZK688.5, ZK697.14, ZK697.16, ZK742.3, ZK757.7, ZK792.10,
ZK816.3, ZK816.8, ZK816.9, ZK822.8, ZK822.9, ZK829.13, ZK829.7, ZK836.7, ZK856.5, ZK858.6, ZK892.3, ZK896.5, ZK897.10, ZK899.1, ZK899.2, ZK970.10, ZK973.1, ZK973.11, ZK973.8, ZK994.7, ZK994.t2, znf-207, znf-598, ztf-13, ztf-2,
ztf-27, ztf-7, ztf-9, zwl-1, zyg-11

Factor: elt-2 (Transcription factor elt-2)
